Gene group: Synuclein family (SNC)
Species: Homo sapiens
Database: HGNC gene groups
Description: Synucleins are small, highly conserved proteins that are intrinsically disordered or unstructured and prone to aggregation. Synucleins are abundant proteins that are mainly found in neural tissue. Although synucleins have been well-studied in the context of neurodegeneration and cancer, a clear biological function for synuclein proteins remains poorly understood. References: PMID:37371560, PMID:11806835.
Identifier: HGNC group 3474

Members (3):
- SNCB (synuclein beta)
- SNCA (synuclein alpha)
- SNCG (synuclein gamma)
